Organism: Macaca mulatta
Source: Gene Ontology annotations
Aspect: biological process
Evidence codes: IEA electronic annotation; ISS sequence or structural similarity

Genes annotated directly (1):
- MAGI2 (membrane associated guanylate kinase, WW and PDZ domain containing 2): involved in, ISS

Genes annotated directly: involved in, IEA (4):
- NPHS1 (NPHS1 adhesion molecule, nephrin)
- NOTCH2 (notch receptor 2)
- MYO1E (myosin IE)
- JAG1 (jagged canonical Notch ligand 1)

Further genes annotated to more specific terms (1):
- NPHS2 (NPHS2 stomatin family member, podocin)

GO term: podocyte development
The process whose specific outcome is the progression of a glomerular visceral epithelial cell over time, from its formation to the mature structure. A glomerular visceral epithelial cell is a specialized epithelial cell that contains 'feet' that interdigitate with the 'feet' of other glomerular epithelial cells.
Identifier: GO:0072015
Synonyms: glomerular visceral epithelial cell development
Parent terms: is a glomerular epithelial cell development; part of podocyte differentiation
Child terms with annotated genes: metanephric podocyte development (1)
